Gene set: longitudinal sarcoplasmic reticulum
Species: Homo sapiens
Database: Harmonizome dataset COMPARTMENTS Text-mining Protein Localization Evidence Scores
Description: The portion of the free sarcoplasmic reticulum consisting of longitudinal tubules that connect terminal cisternae. (Gene Ontology, GO_0014801)
Set type: cellular component
Association: protein-cellular component associations from automated text-mining of biomedical literature
Measurement: association by text-mining

Genes (21):
CASQ2 SRL CASQ1 DHRS7C KDSR SDF4 TRDN DNAH8 OBSCN PLN RYR1 ATP2A2 SRRM1 ATP2A1 LATS1 SCD GRM1 SLC8A1 RYR2 ATP11A TTN
